PSEUDOEPHEDRINE
Homo sapiens, DSigDB

Evidence: approved drug, PubChem bioassay activity

Targets (12):
- ALOX15 (arachidonate 15-lipoxygenase): Potency 0.3981 uM
- ALOX15B (arachidonate 15-lipoxygenase type B): Potency 0.631 uM
- CYP1A2 (cytochrome P450 family 1 subfamily A member 2)
- CYP2C19 (cytochrome P450 family 2 subfamily C member 19): Potency 1.5849 uM
- CYP2C9 (cytochrome P450 family 2 subfamily C member 9): Potency 0.7943 uM
- CYP2D6 (cytochrome P450 family 2 subfamily D member 6 (gene/pseudogene)): Potency 12.5893 uM
- CYP3A4 (cytochrome P450 family 3 subfamily A member 4): Potency 19.9526 uM
- GLA (galactosidase alpha): Potency 25.1189 uM
- GNAI1 (G protein subunit alpha i1): Potency 7.9433 uM
- PKM (pyruvate kinase M1/2): Potency 7.9433 uM
- RGS12 (regulator of G protein signaling 12): Potency 7.9433 uM
- THPO (thrombopoietin): Potency 3.1623 uM
